Organism: Homo sapiens
Source: ChEA3 tissue library, urinary
Content: genes co-expressed with the factor in samples of this tissue

Co-expressed genes (300):
MTRF1LP1, CT62, RP11-311P8.2, CH507-9B2.2, AADACL4, ARL2BPP5, AC130360.8, C12orf56, RP11-46I8.4, MTND4P2, AC055733.1, RP1-43O17.2, TRIM64C, PATL2, OR5BE1P, CTD-2057J6.1, AC004985.12, OR9G3P, MTND2P4, RP11-130N24.2, RP11-748H22.2, RP11-353J17.3, DEFB118, TPO, IFNA6,
OR4K17, DNAJB8, FMO11P, RP4-576H24.2, NLRP14, RP11-249L12.1, MS4A18, MTND5P19, RP11-684B20.1, CLEC12B, OR51A5P, OR6C65, ETF1P3, IFNWP4, OR52J3, FAM170A, OR13C1P, MTCO3P31, BPIFB6, RP11-226P1.1, MTND5P41, FRG2DP, RAB28P3, DGAT2L6, OR5F2P,
RP11-45J1.1, CBX3P8, MTND4P22, RP1-69B13.2, RP11-646E18.3, RPS12P31, OR4K15, ISCA1P6, MTND2P8, GPR119, OR4C9P, RP11-50I19.1, CLIC4P2, CTC-457E21.4, OR1I1, AC093716.1, RP11-589F4.2, BPIFA4P, RP11-1217F2.20, RP11-983C2.1, CTD-2342I9.1, RP11-111F5.2, H2ACP1, TAS2R1, RBMY3AP,
RAC1P8, HMGB1P26, RP11-128A6.3, MARK3P3, RP11-639E23.1, RP11-6J24.3, BAK1P1, MTND5P21, RP11-6B19.3, OR7E39P, RCC2P6, C16orf78, OR6K5P, MTND4P31, RPL21P8, MTCO2P31, MTND5P6, RP11-646J21.7, BTBD7P2, RP3-388N15.2, BX682235.1, EEF1A1P37, CCDC42, KRT126P, RP11-114M1.3,
OR1N2, RP11-810F22.1, NPM1P51, TOMM22P3, RP11-357G3.1, RP11-89A16.1, AC068135.1, BTF3P2, AC007204.3, RP11-25L5.2, RP11-191L9.5, LL22NC03-80A10.11, MTCO3P35, MRPS36P2, RP11-337C18.4, MTCO2P18, GSTA9P, AC009237.13, NACAP2, BTG3P1, OR1H1P, TTLL9, AC013404.1, RP11-1217F2.9, RP11-170N16.1,
PTMAP6, IMPG1, MTATP6P20, DNAJC19P8, OR1D2, RP11-102D18.1, RP11-60E8.3, TNP2, RP11-305A4.5, RP11-73B8.3, MTCYBP20, RP11-368P15.2, MTND2P15, CEACAM18, ACTR6P1, MTND5P13, RP11-313I2.10, OR10J8P, RP11-798K23.3, CACYBPP1, DNM1P17, C10orf90, CABP2, MTCO1P54, MTND2P40,
GTF2H2B, RP11-797J4.1, MTATP6P3, TPSD1, GABRR3, CBLN3, MTND4P29, RP11-292K15.2, CTD-2119L1.1, KCNJ9, RPL31P33, TPMTP4, CTC-258N23.3, RP11-148O7.2, RP1-128O3.5, RP11-526I8.2, OR8K4P, RPL7P18, SMR3A, MTCYBP24, OR13C8, AC004461.4, RETNLB, RP11-626I20.2, IGKV1OR2-108,
IL9, RP11-40G16.1, RP11-747H7.1, RP11-735A19.2, MRPL35P4, MTND2P18, RPL7P37, OR2T6, ACTL9, CTD-2008O4.1, OR7A18P, MTND1P14, IL9RP2, TRIM51DP, KRTAP5-8, PHF5AP1, PDLIM1P4, SLFN14, CYP2F2P, POLR3DP1, MTCO3P20, MTCYBP15, AC024937.6, AC005262.4, RP11-355I22.8,
OPN5, MTND4P21, ZNF415P1, RPL7AP61, RP1-53C18.3, RP11-420H19.3, RAB28P4, HIGD1AP8, RP11-40B20.1, OR51B6, MTND6P7, TMSB4XP3, RPL36AP41, RP1-261D10.1, HMGB1P37, IGHV1OR16-3, MTND5P27, OR5AL2P, HMGN1P33, DCLRE1CP1, OR52K2, SIRT4, HMGB1P13, CCNB2P1, RP11-307O1.1,
GCSHP4, MTATP6P18, RP11-235E17.5, EIF4BP2, MTCO1P49, MTND5P23, PRR30, MTND6P15, MTCO1P47, RP11-362B23.1, OR1E2, OR9L1P, RP11-290L1.4, MTND4P33, NDUFB9P3, RPS23P2, MTND1P20, SMIM43, FAM180A, SPATA31F2P, SGSM1, RIPPLY2, KRTAP10-1, RP11-338I24.1, RP11-152F13.10,
OR8H2, IGHEP2, EBAG9P1, GGT4P, AC064836.3, RP11-187C18.3, MTND4LP24, ADH5P2, LCN10, RP11-510M2.4, SEPTIN7P1, RASGRP4, PHB1P17, EPS15L1, CTB-79E8.3, SNRPGP15, DEFB128, AL358113.1, RP11-665E10.5, HNRNPA1P49, TEX46, CUBNP1, RP11-307N16.7, OR5G1P, RP11-367H5.8,
GABRP, RP11-193H5.8, TAS2R18P, RP11-395L14.13, AC007237.2, RP11-107P7.6, CLPTM1LP1, RP11-321L2.3, LRIT2, KY, TARDBPP2, NDUFS6P1, ADAMTS4, RP11-560L11.1, RP11-138A23.1, MTND6P1, RP11-812E19.13, OR6N2, RPL31P7, CTB-60E11.12, AC106883.1, RP11-186O14.7, IGLV3-26, RPL35P3, RP11-223J6.1

Transcription factor: TFDP3 (transcription factor Dp family member 3)
